Organism: Drosophila melanogaster
Source: Alliance of Genome Resources disease annotations
Evidence codes: IEA electronic annotation

Associated genes (1):
- Coq6 (Coenzyme Q6): implicated, CEC (P{GD4930}unspecified) PMID:28428331 | implicated via orthology, IEA based on COQ6 (Hsa), COQ6 (Sce)

Disease: primary coenzyme Q10 deficiency 6
A primary coenzyme Q10 deficiency that has material basis in an autosomal recessive mutation of the COQ6 gene on chromosome 14q24.3.
Identifier: DOID:0070243
Synonyms: COQ10D6; COQ6-RELATED CONDITION; familial steroid-resistant nephrotic syndrome with sensorineural deafness
Parent terms: is a coenzyme Q10 deficiency disease
